Organism: Xenopus tropicalis
Source: Alliance of Genome Resources disease annotations
Evidence codes: IEA electronic annotation

Associated genes (1):
- cdh3 (cadherin 3): implicated via orthology, IEA based on CDH3 (Hsa)

Disease: congenital hypotrichosis with juvenile macular dystrophy
A hypotrichosis that has material basis in a autosomal recessive mutation of the CDH3 gene on chromosome 16q22.1.
Identifier: DOID:0110711
Synonyms: HJMD; hypotrichosis with cone-rod dystrophy; hypotrichosis with juvenile macular dystrophy; juvenile macular degeneration and hypotrichosis; juvenile macular dystrophy and congenital hypotrichosis
Parent terms: is a autosomal recessive disease; is a physical disorder; is a macular degeneration; is a hypotrichosis
